# Brain Ischemia

Organism: Homo sapiens
Source: Harmonizome dataset HuGE Navigator Gene-Phenotype Associations
Set type: phenotype
Association: gene-phenotype associations by automated GWAS curation
Measurement: genetic association by text-mining

Genes (369):
ABCA1, ABCB1, ABCG2, ABCG8, ABO, ACAT1, ACE, ACE2, ADAMTS1, ADAMTS13, ADD1, ADIPOQ, ADRA2A, ADRA2B, ADRA2C, ADRB2, ADRB3, AGER, AGT, AGTR1, AGTR2, AHCY, ALDH2, ALOX12, ALOX12B,
ALOX15, ALOX5, ALOX5AP, ANGPTL3, AP3B1, APOA1, APOA4, APOA5, APOB, APOC3, APOE, AQP10, AR, ARHGEF10, ASTN2, BCAN, BDKRB2, BDNF, BHMT, BHMT2, C1orf167, C3, C5, CALM1, CAPN10,
CARD8, CBS, CCL11, CCL2, CCR2, CCR3, CCR5, CD14, CD40, CD40LG, CDH13, CDKN2A, CDKN2B, CELSR1, CELSR2, CETP, CFH, CHRNA3, CHRNA5, CHRNB4, CIITA, CILP2, CLCN6, CMA1, CNNM2,
COG2, COMT, CPB2, CRP, CRYBG1, CSF2, CTLA4, CX3CL1, CXCL12, CXCL8, CYBA, CYBRD1, CYP11B2, CYP17A1, CYP1A1, CYP2C19, CYP2C8, CYP3A4, CYP3A5, CYP4A11, CYP4F2, DCC, DMXL2, ECE1, EDN1,
EDNRA, EDNRB, EIF2AK2, ENOSF1, EPHX2, ESR1, ESR2, F13A1, F13B, F2, F3, F5, F7, F8, FABP2, FCAR, FCGR2A, FCRLB, FGA, FGB, FGFR4, FGG, FMO3, FOLH1, FSTL4,
GALNT2, GAS6, GC, GCH1, GCKR, GH1, GJA4, GJA5, GNB3, GP1BA, GP6, GP9, GPATCH8, GPX3, GRM8, GSTM1, GSTO1, GSTT1, HDAC9, HEATR5B, HFE, HLA-A, HLA-B, HLA-C, HLA-DQB1,
HLA-DRB1, HPS1, HPSE, HSPA1A, HSPA1B, HSPA1L, HSPA4, ICAM1, ICAM4, IFNG, IGF1, IGF1R, IGFBP3, IL10, IL10RA, IL10RB, IL13, IL16, IL18, IL1A, IL1B, IL1R1, IL1RN, IL36RN, IL38,
IL4, IL4R, IL5RA, IL6, IL9, IMPA2, IRAK1, ITGA2, ITGA2B, ITGA3, ITGAE, ITGB1, ITGB2, ITGB3, ITGB6, KALRN, KCNIP4, KCNK17, KDR, KIF6, KL, KLF14, KRT5, KRT74, LDLR,
LGALS14, LGALS2, LIF, LIMK1, LIPC, LLGL2, LOX, LPA, LPL, LTA, LTA4H, LTB, LTB4R, LTC4S, LY6G5B, MAPT, MASP2, MBL2, MCF2L, MCM10, METTL18, MGAT5, MGP, MIR146A, MIR149,
MIR196A2, MIR499A, MKI67, MLF1, MLXIPL, MMP3, MMP9, MMUT, MPO, MS4A2, MTAP, MTHFD1, MTHFR, MTR, MTRR, MTTP, MYH15, MYOM3, NGB, NINJ2, NLGN1, NNMT, NOS1, NOS2, NOS3,
NOTCH3, NPPA, NPR3, NPY, NT5C2, NTNG1, OLR1, OR13G1, OR2A25, P2RX6, P2RY12, PALLD, PAPPA, PARP12, PCSK9, PDE4D, PDGFD, PECAM1, PEMT, PGLYRP2, PHACTR1, PITX2, PKD1, PLAT, PLIN1,
PON1, PON2, PPARA, PPARD, PPARG, PRKCH, PRKG1, PROCR, PROZ, PRRC2A, PSMA6, PTGES, PTGIS, PTGS1, PTGS2, RASIP1, REN, RNLS, ROCK1, ROCK2, ROPN1, ROS1, RPLP0P4, RUVBL2, S1PR1,
SCGB1A1, SCNN1A, SELE, SELL, SELP, SERPINA1, SERPINA3, SERPINA9, SERPINB8, SERPINE1, SGIP1, SGK1, SH2B3, SHMT1, SLC17A3, SLC19A1, SLC26A8, SLC39A7, SLC6A4, SNX19, SOAT1, SPATA13, SPP1, SPTB, SREBF1,
SREBF2, STAT4, STRN, SULT1E1, TAF3, TAS2R50, TBXAS1, TCF7, TCN2, TF, TFPI, TGFB1, THBD, TLR2, TLR4, TMCO6, TMPRSS11B, TNF, TNFRSF11B, TNFSF4, TOX, TP53, TRIB1, TRPM7, TTC7B,
TYMS, UBR3, UCP2, UCP3, UGT1A1, VAMP8, VCAM1, VDR, VEGFA, VKORC1, VTI1A, VWF, WDR31, WDR55, WNK1, XRCC1, XYLB, ZFHX3, ZNF132
